Organism: Danio rerio
Source: Gene Ontology annotations
Aspect: biological process
Evidence codes: IBA biological aspect of ancestor

Genes annotated directly (1):
- chga (chromogranin A): involved in, IBA

Further genes annotated to more specific terms (2):
- adra2c (adrenoceptor alpha 2C)
- adra2a (adrenoceptor alpha 2A)

GO term: negative regulation of catecholamine secretion
Any process that stops, prevents, or reduces the frequency, rate or extent of the regulated release of a catecholamine.
Identifier: GO:0033604
Synonyms: down regulation of catecholamine secretion; down-regulation of catecholamine secretion; downregulation of catecholamine secretion
Parent terms: is a regulation of catecholamine secretion; is a negative regulation of amine transport; is a negative regulation of secretion by cell
Regulates: negatively regulates catecholamine secretion
Child terms with annotated genes: negative regulation of norepinephrine secretion (2)
